Organism: Rattus norvegicus
Source: Gene Ontology annotations
Aspect: molecular function
Evidence codes: IBA biological aspect of ancestor; IEA electronic annotation; IPI physical interaction; ISO sequence orthology; ISS sequence or structural similarity

Genes annotated directly (11):
- Ago2 (argonaute RISC catalytic component 2): enables, IBA; IEA; ISO
- Ago3 (argonaute RISC catalytic component 3): enables, IBA; IEA; ISO
- Ago4 (argonaute RISC component 4): enables, IBA; IEA; ISO
- Ddx21 (DExD-box helicase 21): enables, ISS; IEA; ISO
- Elavl1 (ELAV like RNA binding protein 1): enables, ISS; IEA; ISO
- H19 (H19 imprinted maternally expressed transcript): enables, IPI with RNAcentral:URS0000476BE1_10116 PMID:26038570; IPI with RNAcentral:URS00005743AE_10116 PMID:26038570
- Spout1 (SPOUT domain containing methyltransferase 1): enables, IBA; ISO
- Tarbp2 (Tarbp2 subunit of RISC loading complex): enables, IEA
- Trim71 (tripartite motif containing 71): enables, ISS; IBA; IEA; ISO
- Zc3h12a (zinc finger CCCH type containing 12A): enables, ISS; IEA; ISO
- Zc3h7a (zinc finger CCCH type containing 7 A): enables, IEA; IBA; ISO

Genes annotated directly: enables, IEA; ISO (9):
- Zfp346 (zinc finger protein 346)
- Zc3h10 (zinc finger CCCH type containing 10)
- Rbm4 (RNA binding motif protein 4)
- Rc3h1 (ring finger and CCCH-type domains 1)
- Pum2 (pumilio RNA-binding family member 2)
- Pum1 (pumilio RNA-binding family member 1)
- Ago1 (argonaute RISC component 1)
- Zc3h7b (zinc finger CCCH-type containing 7B)
- Pnpt1 (polyribonucleotide nucleotidyltransferase 1)

Genes annotated directly: enables, ISO (13):
- Dicer1 (dicer 1 ribonuclease III)
- Fgfr3 (fibroblast growth factor receptor 3)
- Lin28a (lin-28 RNA binding posttranscriptional regulator A)
- Mir361 (microRNA 361)
- Mir484 (microRNA 484)
- Pou5f1 (POU class 5 homeobox 1)
- Pvt1 (Pvt1 oncogene)
- Socs3 (suppressor of cytokine signaling 3)
- Sox2 (SRY-box transcription factor 2)
- Sox4 (SRY-box transcription factor 4)
- Tut4 (terminal uridylyl transferase 4)
- Tut7 (terminal uridylyl transferase 7)
- Zfp697 (zinc finger protein 697)

Genes annotated directly: enables, ISS; ISO (8):
Fmr1, Hnrnpa1, Hnrnpa2b1, Matr3, Matr3-ps2, Qki, Rbm10, Ybx1

Shown not to apply (1):
- Dnd1 (DND microRNA-mediated repression inhibitor 1): enables, ISO

Further genes annotated to more specific terms (1):
Oip5-as1

GO term: miRNA binding
Binding to a microRNA, a 21-23 nucleotide RNA that is processed from a stem-loop RNA precursor (pre-miRNA) that is encoded within plant and animal genomes.
Identifier: GO:0035198
Synonyms: microRNA binding
Parent terms: is a regulatory RNA binding
Child terms with annotated genes: miRNA inhibitor activity via base-pairing (3)
